Organism: Homo sapiens
Source: DSigDB
Evidence: PubChem bioassay activity

Targets (7):
- PPARG (peroxisome proliferator activated receptor gamma): Potency 39.8107 uM
- AR (androgen receptor): Potency 23.7179 uM
- ESR1 (estrogen receptor 1): Potency 4.2177 uM; Ratio Potency (uM) 31.0272 uM
- AHR (aryl hydrocarbon receptor): AhR Potency (uM) 18.6843 uM
- CYP19A1 (cytochrome P450 family 19 subfamily A member 1): Potency 29.6126 uM
- CYP3A4 (cytochrome P450 family 3 subfamily A member 4): Potency 5.0119 uM
- NR3C1 (nuclear receptor subfamily 3 group C member 1): Potency 42.177 uM

Compound: 4,4'-METHYLENEBIS(2-CHLOROANILINE)
